# CHST9

Organism: Homo sapiens
Source: miEAA, miRTarBase mature

microRNAs (2):
hsa-miR-335-5p, hsa-miR-92a-3p
